Organism: Mus musculus
Source: miEAA, miRBase Seed family mature

microRNAs (1):
mmu-miR-3090-3p

microRNA set: CCCAGGU
